PRPF8 (Homo sapiens): relations recorded in curated interaction databases (part 1 of 2)

PRPF8 interacts with AAR2 (IntAct/BioGRID) [PMID 22939629, 26186194, 26344197, 28514442, 28515276, 28561026 and 3 more]; ABAT (BioGRID) [PMID 26344197]; ABCA1 (BioGRID) [PMID 12054535]; ABCF1 (BioGRID) [PMID 28515276]; ACE2 (BioGRID) [PMID 36057605]; ACTG1 (BioGRID) [PMID 28515276]; ACTN4 (BioGRID) [PMID 28515276]; AGR2 (BioGRID) [PMID 30575818]; AGRN (BioGRID) [PMID 29872149]; AHNAK (BioGRID) [PMID 28515276]; AIFM1 (BioGRID) [PMID 28515276]; AIMP1 (BioGRID) [PMID 28515276]; AIMP2 (BioGRID) [PMID 28515276]; AKT1 (HPRD) [PMID 17554339]; ALDOA (BioGRID) [PMID 28515276]; ALYREF (BioGRID) [PMID 28515276]; AMOTL1 (HPRD) [PMID 16055720]; ANKRD55 (BioGRID) [PMID 31620119]; ANLN (BioGRID) [PMID 31586073]; ANXA1 (BioGRID) [PMID 28515276]; ANXA2 (IntAct/BioGRID) [PMID 28515276, 30021884]; AQR (IntAct/BioGRID) [PMID 24304693, 28502770, 28515276, 34079125]; AR (BioGRID) [PMID 26371515, 32814769, 35785414]; ARID1A (HPRD) [PMID 16055720]; ARIH1 (BioGRID) [PMID 35831314].
PRPF8 interacts with ARMC7 (IntAct) [PMID 33509932]; ASB15 (BioGRID) [PMID 24337577]; ASCC1 (BioGRID) [PMID 29997253]; ASXL1 (BioGRID) [PMID 32683582]; ATF1 (BioGRID) [PMID 35271311]; ATP1A1 (BioGRID) [PMID 35681168]; ATP5F1A (BioGRID) [PMID 28515276]; ATP5F1B (BioGRID) [PMID 28515276]; ATXN1 (IntAct) [PMID 32814053]; ATXN3 (BioGRID) [PMID 30455355]; BAG2 (BioGRID) [PMID 28515276, 34079125]; BAG3 (BioGRID) [PMID 28515276]; BAG5 (BioGRID) [PMID 28515276, 32850835]; BAP1 (BioGRID) [PMID 34591877, 35446349]; BASP1 (BioGRID) [PMID 35831314]; BCAS2 (IntAct/BioGRID) [PMID 22365833, 28502770, 28515276, 33961781, 34079125]; BIRC3 (BioGRID) [PMID 30948266]; BMI1 (IntAct/BioGRID) [PMID 34316702]; BOD1L1 (BioGRID) [PMID 35831314]; BOLA2 (BioGRID) [PMID 28515276]; BOLA2B (BioGRID) [PMID 28515276]; BPTF (BioGRID) [PMID 35831314]; BRD4 (BioGRID) [PMID 32416067]; BRD7 (BioGRID) [PMID 30940648]; BRIX1 (BioGRID) [PMID 28515276].
PRPF8 interacts with BSG (IntAct/BioGRID) [PMID 26186194, 28514442, 33961781]; BTF3 (BioGRID) [PMID 33644029]; BUB3 (BioGRID) [PMID 28515276]; BUD13 (IntAct) [PMID 33509932]; BUD31 (IntAct/BioGRID) [PMID 28502770, 34079125]; C1orf131 (BioGRID) [PMID 26472760]; C9orf78 (BioGRID) [PMID 26472760, 28515276, 35241646, 35271311]; CAD (HPRD) [PMID 16055720]; CAPRIN1 (BioGRID/HPRD) [PMID 11060040, 28515276]; CAPZA1 (BioGRID) [PMID 28515276]; CASC3 (IntAct) [PMID 28502770]; CCDC70 (IntAct/BioGRID) [PMID 30021884]; CCDC8 (BioGRID) [PMID 24711643]; CCNF (BioGRID) [PMID 33729478, 36114006]; CCT2 (BioGRID) [PMID 28515276]; CCT3 (BioGRID) [PMID 28515276]; CCT4 (BioGRID) [PMID 28515276]; CCT5 (BioGRID) [PMID 28515276]; CCT7 (BioGRID) [PMID 28515276]; CCT8 (BioGRID) [PMID 28515276]; CD2BP2 (IntAct/BioGRID) [PMID 17353931, 22939629, 26344197, 27173435, 28514442, 28515276 and 5 more]; CDC14A (BioGRID) [PMID 28675297]; CDC37 (BioGRID) [PMID 34079125]; CDC40 (IntAct/BioGRID) [PMID 26344197, 28502770, 34079125]; CDC5L (IntAct/BioGRID) [PMID 20467437, 22939629, 26344197, 28502770, 28515276, 29395067 and 3 more].
PRPF8 interacts with CDKN1A (BioGRID) [PMID 23443559]; CFDP1 (HPRD) [PMID 16055720]; CFL1 (BioGRID) [PMID 28515276]; CFTR (IntAct) [PMID 36012204]; CHD3 (BioGRID) [PMID 28977666]; CHD4 (BioGRID) [PMID 28977666]; CHMP4B (BioGRID) [PMID 31586073]; CHMP4C (BioGRID) [PMID 31586073]; CHTF18 (HPRD) [PMID 16055720]; CIC (BioGRID) [PMID 29844126]; CIT (BioGRID) [PMID 31586073]; CKAP4 (BioGRID) [PMID 28515276]; CKB (BioGRID) [PMID 28515276]; CLP1 (HPRD) [PMID 11060040]; CLTC (BioGRID) [PMID 28515276]; CMTR1 (BioGRID) [PMID 30320910]; COPS2 (BioGRID) [PMID 35831314]; COPS4 (BioGRID) [PMID 35831314]; CPS1 (BioGRID) [PMID 28515276]; CPSF1 (HPRD) [PMID 16055720]; CPSF6 (BioGRID/HPRD) [PMID 11060040, 16055720, 35271311]; CPT1A (BioGRID) [PMID 28515276]; CRIPT (IntAct) [PMID 33509932]; CRKL (BioGRID) [PMID 28515276]; CRNKL1 (IntAct/BioGRID) [PMID 22939629, 26344197, 28502770, 28515276, 33509932, 34079125].
PRPF8 interacts with CSAG1 (IntAct) [PMID 32761762]; CSAG2 (IntAct) [PMID 32761762]; CSAG3 (IntAct) [PMID 32761762]; CSE1L (BioGRID) [PMID 35271311]; CSNK2A1 (BioGRID) [PMID 28515276]; CSTB (BioGRID) [PMID 28515276]; CSTPP1 (BioGRID) [PMID 34079125]; CTPS1 (BioGRID) [PMID 28515276]; CTSV (BioGRID) [PMID 28515276]; CTU1 (DIP) [PMID 21209336]; CUL3 (IntAct/BioGRID) [PMID 21145461, 35563538]; CUL7 (BioGRID) [PMID 24711643]; CUL9 (BioGRID) [PMID 33705438]; CWC15 (IntAct) [PMID 28502770, 33509932]; CWC22 (IntAct) [PMID 28502770, 33509932]; CWC27 (IntAct) [PMID 33509932]; CWF19L1 (BioGRID) [PMID 28515276, 34079125]; DARS1 (BioGRID) [PMID 28515276]; DCD (BioGRID) [PMID 28515276]; DCPS (BioGRID) [PMID 29478914]; DDA1 (BioGRID) [PMID 37689310]; DDB1 (BioGRID) [PMID 28515276, 35831314]; DDRGK1 (BioGRID) [PMID 32807901]; DDX17 (BioGRID/HPRD) [PMID 15848144, 28515276]; DDX21 (IntAct/BioGRID) [PMID 15034300, 35271311, 35831314].
PRPF8 interacts with DDX23 (IntAct/BioGRID/HPRD) [PMID 15848144, 26186194, 26344197, 28514442, 28515276, 33961781 and 3 more]; DDX39B (BioGRID) [PMID 35271311]; DDX3X (BioGRID/HPRD) [PMID 16055720, 22939629, 28515276]; DDX41 (IntAct) [PMID 25920683]; DDX46 (BioGRID) [PMID 28515276]; DDX5 (BioGRID/HPRD) [PMID 15848144, 28515276]; DDX50 (HPRD) [PMID 15034300]; DHX15 (IntAct/BioGRID) [PMID 24304693, 26344197, 28515276, 35831314]; DHX16 (IntAct) [PMID 33509932]; DHX30 (BioGRID/HPRD) [PMID 16055720, 28515276]; DHX38 (BioGRID) [PMID 28515276]; DHX8 (IntAct/BioGRID) [PMID 28502770, 28515276]; DHX9 (IntAct/BioGRID/HPRD) [PMID 15034300, 15848144, 22939629, 28515276, 35831314]; DIAPH1 (HPRD) [PMID 16055720]; DNAAF10 (BioGRID) [PMID 28515276, 28561026, 34079125]; DNAJA1 (BioGRID) [PMID 28515276]; DNAJA2 (BioGRID) [PMID 28515276]; DNAJA3 (BioGRID) [PMID 28515276]; DNAJB4 (BioGRID) [PMID 28515276]; DNAJC17 (BioGRID) [PMID 28515276, 33957083]; DNAJC7 (BioGRID) [PMID 28515276]; DOT1L (BioGRID) [PMID 35850772]; DPM1 (BioGRID) [PMID 28515276]; DSCAM (IntAct) [PMID 35914814]; DSG1 (BioGRID) [PMID 28515276].
PRPF8 interacts with DSP (BioGRID) [PMID 28515276]; DUSP16 (IntAct/BioGRID) [PMID 28330616]; DUSP2 (BioGRID) [PMID 28675297]; DUSP26 (BioGRID) [PMID 28675297]; DUX4 (IntAct/BioGRID) [PMID 26816005]; DYNC1H1 (BioGRID) [PMID 28515276]; DYNLL1 (BioGRID) [PMID 28515276]; EAPP (IntAct/BioGRID) [PMID 28514442, 28515276, 28561026, 33961781, 34079125, 35271311]; EBNA1BP2 (BioGRID) [PMID 28515276]; ECD (IntAct/BioGRID) [PMID 22939629, 26711270, 28514442, 28515276, 28561026, 33961781 and 2 more]; ECT2 (BioGRID) [PMID 31586073]; EED (BioGRID) [PMID 24457600]; EEF1A1 (BioGRID) [PMID 35831314]; EEF1D (BioGRID) [PMID 28515276, 35831314]; EEF1G (BioGRID) [PMID 28515276, 35831314]; EEF2 (BioGRID) [PMID 28515276]; EFTUD2 (IntAct/BioGRID/HPRD) [PMID 9774689, 15848144, 16723661, 17317632, 22939629, 25263594 and 9 more]; EIF2S1 (BioGRID) [PMID 28515276]; EIF2S2 (BioGRID) [PMID 28515276]; EIF2S3 (BioGRID) [PMID 28515276]; EIF3A (BioGRID) [PMID 28515276]; EIF3B (BioGRID) [PMID 28515276]; EIF3E (BioGRID) [PMID 28515276]; EIF3F (BioGRID) [PMID 28515276]; EIF3K (BioGRID) [PMID 28515276].
PRPF8 interacts with EIF3M (BioGRID) [PMID 28515276]; EIF4A1 (BioGRID) [PMID 28515276]; EIF4A3 (IntAct/BioGRID) [PMID 23084401, 28502770, 28515276]; EIF5B (BioGRID) [PMID 28515276]; EIF6 (BioGRID) [PMID 28515276]; ELAVL1 (DIP/HPRD) [PMID 15848144, 21209336]; ELOB (BioGRID) [PMID 28515276]; ELOC (BioGRID) [PMID 28515276]; EMC1 (BioGRID) [PMID 27342126]; EMG1 (BioGRID) [PMID 28515276]; ENO1 (BioGRID) [PMID 28515276]; EP300 (BioGRID) [PMID 30110629, 33742100]; EPPK1 (BioGRID) [PMID 28515276]; EPRS1 (BioGRID/HPRD) [PMID 16055720, 28515276]; ERCC6 (BioGRID) [PMID 26030138]; ERCC8 (BioGRID) [PMID 34581821]; ERG (BioGRID) [PMID 21575865, 24591637]; ERP44 (BioGRID) [PMID 28515276]; ESR1 (BioGRID/HPRD) [PMID 11854298, 26487511]; ESRRG (HPRD) [PMID 12470660]; EZH2 (BioGRID) [PMID 36517590]; EZR (BioGRID) [PMID 28515276]; FAM50A (BioGRID) [PMID 35271311]; FANCD2 (BioGRID) [PMID 31180492]; FASN (BioGRID) [PMID 28515276].
PRPF8 interacts with FBL (HPRD) [PMID 15848144]; FBXO22 (BioGRID) [PMID 28515276]; FBXO3 (BioGRID) [PMID 28515276]; FBXO6 (BioGRID) [PMID 22268729]; FBXO7 (BioGRID) [PMID 27503909]; FBXW7 (BioGRID) [PMID 33658012]; FKBP15 (BioGRID) [PMID 35831314]; FKBP4 (BioGRID) [PMID 34079125]; FKBP5 (BioGRID) [PMID 35271311]; FLG2 (BioGRID) [PMID 28515276]; FLNA (BioGRID) [PMID 28515276]; FN1 (BioGRID) [PMID 19738201]; FOXC1 (BioGRID) [PMID 34551306]; FOXM1 (IntAct/BioGRID) [PMID 25609649]; FOXQ1 (IntAct/BioGRID) [PMID 25609649]; FTL (BioGRID) [PMID 33961781]; FUS (BioGRID) [PMID 35271311]; FYN (IntAct/BioGRID) [PMID 31980649]; FZR1 (BioGRID) [PMID 33306668]; G3BP1 (IntAct) [PMID 34901782]; G3BP2 (IntAct/BioGRID) [PMID 26344197, 34901782]; GAPDH (BioGRID) [PMID 28515276]; GCFC2 (IntAct/BioGRID) [PMID 24304693, 26186194, 28514442, 33961781]; GEMIN4 (BioGRID) [PMID 28515276]; GEMIN5 (BioGRID) [PMID 28515276].
PRPF8 interacts with GIGYF2 (BioGRID) [PMID 20696395]; GLMN (BioGRID) [PMID 34079125]; GLS (IntAct/BioGRID) [PMID 30021884]; GNL1 (BioGRID) [PMID 35831314]; GOLGA4 (BioGRID) [PMID 28515276]; GPKOW (IntAct/BioGRID) [PMID 22365833, 33509932]; GPR156 (IntAct/BioGRID) [PMID 28514442]; GRWD1 (BioGRID) [PMID 28515276]; GSN (BioGRID) [PMID 28515276]; GSTM3 (BioGRID) [PMID 28515276]; GTF2I (BioGRID) [PMID 28515276]; GTF3C3 (BioGRID) [PMID 35831314]; H1-10 (HPRD) [PMID 15848144]; H1-2 (HPRD) [PMID 15848144]; H2AC14 (BioGRID) [PMID 28515276]; H2BC12L (IntAct/BioGRID) [PMID 30021884]; H2BC18 (IntAct/BioGRID) [PMID 30021884]; H2BC21 (IntAct/BioGRID) [PMID 30021884, 35271311]; H2BC5 (BioGRID) [PMID 31152661]; H2BC9 (IntAct/BioGRID) [PMID 30021884]; H4C1 (BioGRID) [PMID 28515276, 30804502]; H4C11 (BioGRID) [PMID 28515276, 30804502]; H4C12 (BioGRID) [PMID 28515276, 30804502]; H4C13 (BioGRID) [PMID 28515276, 30804502]; H4C14 (BioGRID) [PMID 28515276, 30804502].
PRPF8 interacts with H4C15 (BioGRID) [PMID 28515276, 30804502]; H4C16 (BioGRID) [PMID 28515276, 30804502]; H4C2 (BioGRID) [PMID 28515276, 30804502]; H4C3 (BioGRID) [PMID 28515276, 30804502]; H4C4 (BioGRID) [PMID 28515276, 30804502]; H4C5 (BioGRID) [PMID 28515276, 30804502]; H4C6 (BioGRID) [PMID 28515276, 30804502]; H4C8 (BioGRID) [PMID 28515276, 30804502]; H4C9 (BioGRID) [PMID 28515276, 30804502]; HACD3 (BioGRID) [PMID 28515276]; HADHA (BioGRID) [PMID 28515276, 35831314]; HCFC1 (HPRD) [PMID 11733490]; HDAC5 (BioGRID) [PMID 21081666]; HDAC6 (BioGRID) [PMID 28515276]; HDLBP (BioGRID) [PMID 28515276, 36244648]; HEXIM1 (BioGRID) [PMID 29845934]; HIF1A (BioGRID) [PMID 27320910]; HMGB1 (IntAct/BioGRID) [PMID 29721183]; HNF4A (HPRD) [PMID 11733490]; HNRNPA1 (BioGRID/HPRD) [PMID 15848144, 22446626, 28515276]; HNRNPA2B1 (BioGRID/HPRD) [PMID 15848144, 28515276]; HNRNPA3 (HPRD) [PMID 15848144]; HNRNPAB (BioGRID) [PMID 28515276]; HNRNPC (IntAct/BioGRID/HPRD) [PMID 15034300, 15848144, 28515276, 35831314]; HNRNPCL2 (BioGRID) [PMID 33961781].
PRPF8 interacts with HNRNPD (BioGRID) [PMID 28515276]; HNRNPF (BioGRID) [PMID 28515276]; HNRNPH1 (BioGRID) [PMID 28515276]; HNRNPH2 (IntAct/BioGRID) [PMID 22365833]; HNRNPK (BioGRID/HPRD) [PMID 15848144, 16055720, 28515276]; HNRNPL (HPRD) [PMID 15848144, 16055720]; HNRNPM (BioGRID) [PMID 22939629, 28515276]; HNRNPR (BioGRID/HPRD) [PMID 15848144, 26344197]; HNRNPU (BioGRID/HPRD) [PMID 15848144, 16055720, 22939629, 28515276, 35831314]; HNRNPUL1 (BioGRID) [PMID 34079125]; HOXA3 (BioGRID) [PMID 28515276]; HPX (DIP) [PMID 21209336]; HSD17B10 (BioGRID) [PMID 28515276]; HSF1 (BioGRID) [PMID 28515276, 36339263]; HSP90AA1 (IntAct/BioGRID) [PMID 19875381, 28515276]; HSP90AB1 (BioGRID) [PMID 28515276]; HSP90AB2P (BioGRID) [PMID 28515276]; HSPA1A (BioGRID) [PMID 28515276, 32687490]; HSPA1B (BioGRID) [PMID 28515276, 32687490]; HSPA4 (BioGRID) [PMID 28515276]; HSPA5 (BioGRID) [PMID 28515276, 35831314]; HSPA6 (BioGRID) [PMID 28515276]; HSPA7 (BioGRID) [PMID 28515276, 32687490]; HSPA8 (BioGRID) [PMID 27684187, 28515276]; HSPA9 (BioGRID) [PMID 28515276].
PRPF8 interacts with HSPB1 (BioGRID) [PMID 28515276]; HSPD1 (BioGRID) [PMID 28515276]; HULC (BioGRID) [PMID 32572027]; HUWE1 (BioGRID) [PMID 22939629, 28515276]; IARS1 (BioGRID) [PMID 28515276]; ICAM1 (BioGRID) [PMID 23463506]; IFI44L (HPRD) [PMID 15848144]; IGLC3 (BioGRID) [PMID 28515276]; IGSF8 (BioGRID) [PMID 23463506]; IK (BioGRID) [PMID 28515276]; ILF2 (BioGRID) [PMID 28515276]; ILF3 (BioGRID) [PMID 28515276]; INSYN1 (BioGRID) [PMID 33961781]; IPO5 (BioGRID) [PMID 28515276]; IPO7 (BioGRID) [PMID 28515276, 34079125]; IQGAP1 (BioGRID) [PMID 28515276]; ISG15 (BioGRID) [PMID 33024031]; ISY1 (BioGRID) [PMID 26344197, 28515276]; ITGA4 (BioGRID) [PMID 22623428]; JUN (IntAct) [PMID 25609649]; JUP (BioGRID) [PMID 28515276]; KARS1 (BioGRID) [PMID 28515276]; KCTD9 (BioGRID) [PMID 36055981]; KDF1 (BioGRID) [PMID 32239614]; KIAA1143 (IntAct/BioGRID) [PMID 28514442, 33961781].
PRPF8 interacts with KIF14 (BioGRID) [PMID 31586073]; KIF20A (BioGRID) [PMID 31586073]; KIF21A (BioGRID) [PMID 35831314]; KIF23 (BioGRID) [PMID 31586073]; KIFBP (BioGRID) [PMID 35831314]; KLHDC10 (BioGRID) [PMID 28515276]; KPNA2 (BioGRID) [PMID 28515276]; KPNA4 (BioGRID) [PMID 26344197, 35831314]; KPNB1 (BioGRID) [PMID 28515276, 35831314]; KRT1 (BioGRID) [PMID 28515276]; KRT10 (BioGRID) [PMID 28515276]; KRT14 (BioGRID) [PMID 28515276]; KRT15 (BioGRID) [PMID 28515276]; KRT16 (BioGRID) [PMID 28515276]; KRT18 (BioGRID) [PMID 28515276]; KRT2 (BioGRID) [PMID 28515276]; KRT31 (BioGRID) [PMID 28515276]; KRT33A (BioGRID) [PMID 28515276]; KRT34 (BioGRID) [PMID 28515276]; KRT5 (BioGRID) [PMID 28515276]; KRT6A (BioGRID) [PMID 28515276]; KRT6B (BioGRID) [PMID 28515276]; KRT7 (BioGRID) [PMID 28515276]; KRT75 (BioGRID) [PMID 28515276]; KRT8 (BioGRID) [PMID 28515276].
PRPF8 interacts with KRT85 (BioGRID) [PMID 28515276]; KRT9 (BioGRID) [PMID 28515276]; L1TD1 (IntAct) [PMID 25702638]; LANCL1 (BioGRID) [PMID 28515276]; LARP7 (BioGRID) [PMID 26725010]; LARS1 (BioGRID) [PMID 28515276]; LCN2 (DIP) [PMID 21209336]; LDHA (BioGRID) [PMID 28515276]; LDHB (BioGRID) [PMID 28515276]; LGALS3 (BioGRID) [PMID 28515276]; LGALS3BP (BioGRID) [PMID 28515276]; LGALS7 (BioGRID) [PMID 28515276]; LGALS7B (BioGRID) [PMID 28515276]; LGALS9 (BioGRID) [PMID 31995728]; LGR4 (BioGRID) [PMID 24639526]; LIMA1 (IntAct/BioGRID) [PMID 30021884]; LIN28A (IntAct) [PMID 34816099]; LMNA (BioGRID) [PMID 28515276]; LMNB1 (BioGRID) [PMID 35271311]; LOXL2 (BioGRID) [PMID 31409639]; LRRC15 (BioGRID) [PMID 28515276]; LRRC31 (BioGRID) [PMID 33005030]; LRRC49 (BioGRID) [PMID 34079125]; LRRC59 (BioGRID) [PMID 28515276, 32788342]; LRRFIP1 (BioGRID) [PMID 28515276].
PRPF8 interacts with LRRK2 (IntAct) [PMID 31046837]; LSM2 (BioGRID) [PMID 28515276, 29395067]; LSM4 (BioGRID) [PMID 28515276]; LSM7 (BioGRID) [PMID 33961781]; LSM8 (BioGRID) [PMID 28515276]; LUC7L2 (BioGRID) [PMID 26344197, 28515276]; LUC7L3 (BioGRID) [PMID 28515276]; LYN (IntAct/BioGRID) [PMID 31980649]; MAGOH (IntAct/BioGRID) [PMID 23084401]; MAGOHB (IntAct) [PMID 28502770]; MALAT1 (BioGRID) [PMID 28973437]; MAP1B (BioGRID) [PMID 35831314]; MAP1LC3B (IntAct) [PMID 20562859]; MAP4 (BioGRID) [PMID 28515276]; MAPT (IntAct) [PMID 26269332]; MARS1 (BioGRID) [PMID 28515276]; MATR3 (BioGRID) [PMID 29511296, 35831314]; MCM5 (BioGRID) [PMID 25963833]; MED12 (BioGRID) [PMID 26344197]; MED13 (BioGRID) [PMID 26344197]; MEN1 (BioGRID) [PMID 35850772]; MEPCE (BioGRID) [PMID 17643375]; METTL14 (IntAct/BioGRID) [PMID 29507755, 36597993]; MEX3B (BioGRID) [PMID 32460013]; MEX3C (IntAct/BioGRID) [PMID 22863774, 26471122].
PRPF8 interacts with MGST3 (BioGRID) [PMID 28515276]; MIF (BioGRID) [PMID 28515276]; MINDY4 (BioGRID) [PMID 29795372]; MKI67 (IntAct/BioGRID/HPRD) [PMID 15848144, 26949251]; MKRN1 (BioGRID) [PMID 32460013]; MMGT1 (BioGRID) [PMID 27342126]; MOCS3 (DIP) [PMID 21209336]; MRE11 (HPRD) [PMID 11060040]; MRPS27 (BioGRID) [PMID 28515276]; MSH2 (BioGRID) [PMID 35831314]; MTF1 (BioGRID) [PMID 28416769]; MTHFD1 (BioGRID) [PMID 28515276]; MYBBP1A (BioGRID) [PMID 26344197]; MYC (IntAct/BioGRID) [PMID 17353931, 29467282, 30415952, 35013218, 36424410]; MYCN (BioGRID) [PMID 35013218]; MYZAP (HPRD) [PMID 16055720]; NAA40 (BioGRID) [PMID 33916271]; NACA (BioGRID) [PMID 26344197]; NAP1L1 (BioGRID) [PMID 28515276]; NAP1L4 (BioGRID) [PMID 28515276]; NCBP1 (IntAct) [PMID 32960270]; NCBP2 (IntAct) [PMID 32960270]; NCBP3 (IntAct) [PMID 32960270]; NCDN (BioGRID) [PMID 28515276, 34079125]; NCF1 (IntAct/BioGRID) [PMID 30833792].
PRPF8 interacts with NCL (BioGRID/HPRD) [PMID 15848144, 27049334, 28515276]; NDN (IntAct/BioGRID) [PMID 32529326]; NDUFA9 (BioGRID) [PMID 28515276]; NEDD4 (BioGRID/HPRD) [PMID 16055720]; NFKB2 (IntAct) [PMID 14743216]; NHLRC2 (BioGRID) [PMID 31594818]; NME1 (BioGRID) [PMID 28515276]; NOLC1 (HPRD) [PMID 15848144]; NONO (BioGRID/HPRD) [PMID 15848144, 28515276]; NOP2 (BioGRID/HPRD) [PMID 15848144, 26344197]; NOTCH1 (IntAct/BioGRID) [PMID 23022380]; NPM1 (BioGRID/HPRD) [PMID 15848144, 28515276]; NR2C2 (BioGRID) [PMID 30463901]; NSUN2 (DIP/BioGRID) [PMID 21209336, 28515276]; NT5C2 (BioGRID) [PMID 35831314]; NTRK1 (BioGRID) [PMID 25921289]; NUDC (BioGRID) [PMID 34079125]; NUDCD2 (BioGRID) [PMID 32665550, 34079125]; NUDCD3 (BioGRID) [PMID 34079125]; NUDT21 (BioGRID/HPRD) [PMID 11060040, 16055720, 28515276]; NUP155 (BioGRID) [PMID 28515276]; NUPR1 (BioGRID) [PMID 32780723]; NXF1 (BioGRID) [PMID 22658674]; OAS1 (IntAct/BioGRID) [PMID 30021884]; OBSL1 (BioGRID) [PMID 24711643].
PRPF8 interacts with OGT (DIP) [PMID 21209336]; OPTN (BioGRID) [PMID 33545068]; OTUD1 (BioGRID) [PMID 36357400]; PA2G4 (BioGRID) [PMID 28515276]; PABPC1 (BioGRID) [PMID 26344197, 28515276]; PAGE4 (BioGRID) [PMID 32698014]; PARK7 (BioGRID) [PMID 28515276]; PARP1 (BioGRID/HPRD) [PMID 15848144, 28515276]; PAXBP1 (BioGRID) [PMID 28515276]; PAXIP1 (BioGRID) [PMID 35831314]; PCBP1 (IntAct/BioGRID) [PMID 22365833, 28515276]; PCMT1 (BioGRID) [PMID 28515276]; PDIA3 (BioGRID) [PMID 28515276]; PDIA6 (BioGRID) [PMID 28515276]; PDRG1 (BioGRID) [PMID 28515276]; PFDN2 (BioGRID) [PMID 28515276]; PFKL (BioGRID) [PMID 35831314]; PGAM5 (BioGRID) [PMID 28515276]; PHB1 (BioGRID) [PMID 27025967, 28515276]; PHB2 (BioGRID) [PMID 28515276]; PHF5A (IntAct/BioGRID) [PMID 33509932, 35831314]; PHF6 (BioGRID) [PMID 22720776]; PHGDH (BioGRID) [PMID 28515276]; PHLPP1 (BioGRID) [PMID 33397691]; PIAS1 (HPRD) [PMID 15848144].
PRPF8 interacts with PIH1D1 (BioGRID) [PMID 28515276, 34079125]; PIK3R1 (BioGRID) [PMID 26839216]; PIN1 (BioGRID) [PMID 16055720]; PINK1 (BioGRID) [PMID 31300519]; PIP4K2A (BioGRID) [PMID 26344197]; PIP4K2B (BioGRID) [PMID 26344197]; PIP4K2C (BioGRID) [PMID 26344197]; PKM (BioGRID) [PMID 28515276]; PKP1 (BioGRID) [PMID 28515276]; PLEC (BioGRID) [PMID 28515276]; PLEKHA4 (BioGRID) [PMID 31091453]; PLRG1 (IntAct/BioGRID) [PMID 26344197, 28502770, 28515276, 33509932, 34079125]; PLS3 (BioGRID) [PMID 28515276]; POC5 (IntAct) [PMID 35709258]; POLDIP2 (BioGRID) [PMID 28515276]; POLR2A (HPRD) [PMID 16055720]; POLR2B (HPRD) [PMID 16055720]; POLR2C (HPRD) [PMID 16055720]; POLR2E (BioGRID/HPRD) [PMID 16055720, 28515276]; POLR2H (BioGRID) [PMID 28515276]; POLR2M (HPRD) [PMID 16055720]; POLR3A (HPRD) [PMID 16055720]; PPIA (BioGRID) [PMID 28515276]; PPIB (BioGRID) [PMID 28515276]; PPIE (BioGRID) [PMID 27684187, 28515276].
PRPF8 interacts with PPIH (BioGRID) [PMID 28515276, 35271311, 35831314]; PPIL1 (IntAct/BioGRID) [PMID 28502770, 28515276, 34079125]; PPIL2 (IntAct/BioGRID) [PMID 28515276, 33509932]; PPIL3 (BioGRID) [PMID 28515276]; PPM1G (BioGRID) [PMID 28515276]; PPP1CA (BioGRID) [PMID 28515276, 29669786]; PPP1CC (BioGRID) [PMID 30344098]; PPP2R5A (BioGRID) [PMID 28515276]; PPP5C (IntAct/BioGRID) [PMID 28330616]; PPWD1 (BioGRID) [PMID 28515276]; PQBP1 (BioGRID) [PMID 28515276]; PRC1 (BioGRID) [PMID 31586073]; PRCC (BioGRID) [PMID 34079125]; PRDX1 (BioGRID) [PMID 28515276]; PRDX2 (BioGRID) [PMID 28515276]; PRDX3 (BioGRID) [PMID 28515276]; PRDX4 (BioGRID) [PMID 28515276]; PRDX6 (BioGRID) [PMID 28515276]; PRKDC (BioGRID/HPRD) [PMID 15848144, 22939629, 28515276]; PRKN (BioGRID) [PMID 35256949, 35509820]; PRKRIP1 (IntAct) [PMID 28502770]; PRMT1 (BioGRID) [PMID 34728620]; PRP4K (IntAct/BioGRID) [PMID 22939629, 23602568, 28515276, 35271311]; PRPF19 (IntAct/BioGRID) [PMID 22365833, 22939629, 24304693, 26344197, 28502770, 28515276 and 2 more]; PRPF3 (BioGRID) [PMID 20595234, 22939629, 26344197, 28515276, 34144037, 35271311].
PRPF8 interacts with PRPF31 (BioGRID) [PMID 26344197, 28088760, 28515276, 35831314]; PRPF4 (IntAct/BioGRID) [PMID 19615732, 26344197, 26496610, 28515276, 34079125, 35271311 and 1 more]; PRPF6 (IntAct/BioGRID) [PMID 10788320, 16723661, 22939629, 26344197, 27173435, 28515276 and 2 more]; PSMB1 (BioGRID) [PMID 28515276]; PSMB2 (BioGRID) [PMID 28515276]; PSMB6 (BioGRID) [PMID 28515276]; PSMD10 (BioGRID) [PMID 28515276]; PSMD14 (BioGRID) [PMID 26344197]; PSMD2 (BioGRID) [PMID 28515276]; PSME2 (BioGRID) [PMID 28515276]; PTBP1 (BioGRID/HPRD) [PMID 11060040, 28515276]; PTEN (BioGRID) [PMID 31685992]; PTGES3 (BioGRID) [PMID 28515276, 35271311]; PUF60 (BioGRID) [PMID 28515276]; QARS1 (BioGRID) [PMID 28515276]; RAB27A (IntAct/BioGRID) [PMID 30833792]; RACK1 (BioGRID) [PMID 28515276]; RAF1 (BioGRID) [PMID 36244648]; RALY (BioGRID) [PMID 26344197]; RANBP2 (BioGRID) [PMID 26344197]; RANBP9 (BioGRID) [PMID 35833506]; RANGAP1 (BioGRID) [PMID 22939629]; RAPGEF2 (HPRD) [PMID 16055720]; RARA (BioGRID) [PMID 28515276]; RARS1 (BioGRID) [PMID 28515276].